Organism: Homo sapiens
Source: Enrichr
Each entry lists genes annotated to a Gene Ontology biological process.

## Cellular Response to Leptin Stimulus (GO:0044320)
Genes: GCK, LEP, LEPR, NR4A3, SIRT1, STAT3, UGCG

## Cellular Response to Lipoteichoic Acid (GO:0071223)
Genes: CD14, DEFB131A, LBP, MAPK14, RELA, TIRAP, TLR2

## Cellular Response to Lithium Ion (GO:0071285)
Genes: ADCY7, CDH1, CDKN1B, SLC13A2, SLC13A5

## Positive Regulation of Tooth Mineralization (GO:0070172)
Genes: AMELX, AMTN, CFTR, ENAM, ODAPH, SLC4A2, TFAP2A, WNT6

## Positive Regulation of Respiratory Burst (GO:0060267)
Genes: CAMK1D, CLEC7A, INS, INSR, JCHAIN, LBP, RPS19

## Striated Muscle Cell Proliferation (GO:0014855)
Genes: BMP10, DIPK2A, NDRG4, TGFB2, TGFBR3

## Cellular Response to Nicotine (GO:0071316)
Genes: B2M, BAD, NFKB1, RELA, TNF

## Positive Regulation of Urine Volume (GO:0035810)
Genes: HAS2, HYAL2, INPP5K, NPPB, NPR1, NPR3

## Regulation of Pentose-Phosphate Shunt (GO:0043456)
Genes: ALDOB, MLST8, MTOR, RPTOR, TIGAR, TP53

## Cellular Response to Potassium Ion (GO:0035865)
Genes: CACNA1H, CRHBP, CYP11B1, CYP11B2, DLG2, DLG4, NEK7, SLC12A2

## Cellular Response to Prostaglandin D Stimulus (GO:0071799)
Genes: AKR1C2, AKR1C3, ANKRD13C, PTGDR, PTGDR2, PTGFR

## Multinuclear Osteoclast Differentiation (GO:0072674)
Genes: CD81, DCSTAMP, OCSTAMP, SH3PXD2A, TCTA, TNFRSF11A

## Inclusion Body Assembly (GO:0070841)
Genes: BAG3, HDAC6, HSP90AA1, MAPT, PRKN, TRIM37, UBD

## Cellular Response to Salt (GO:1902075)
Genes: DAXX, HNRNPA1, HSF1, MAPK13, ZC3H12A

## Cellular Response to Salt Stress (GO:0071472)
Genes: AKR1B1, AQP1, CAPN3, SLC12A6, ZFP36L1

## Cellular Response to Sodium Arsenite (GO:1903936)
Genes: DAXX, HNRNPA1, HSF1, MAPK13, ZC3H12A

## Cellular Response to Thyroid Hormone Stimulus (GO:0097067)
Genes: BRD8, CTSB, CTSH, CTSL, CTSS, MED1, THRB

## Cellular Response to Toxic Substance (GO:0097237)
Genes: CERS1, EDN1, OPRD1, PINK1, PRKN

## Glial Cell Migration (GO:0008347)
Genes: AZU1, CCL2, CCL3, CD9, TGFB2, VCAN

## Cellular Response to Vitamin (GO:0071295)
Genes: CDON, FES, FOLR1, GAS6, POSTN, SFRP1

## Cellular Response to Vitamin D (GO:0071305)
Genes: CDON, CYP24A1, FES, NCOA3, PIM1, SFRP1, VDR

## Regulation of COPII Vesicle Coating (GO:0003400)
Genes: MAPK15, PREB, SAR1A, SAR1B, SEC16A

## Negative Regulation of MyD88-dependent Toll-Like Receptor Signaling Pathway (GO:0034125)
Genes: CD300A, CD300LF, SMAD6, SMURF1, SMURF2, TGFB1

## Cerebellar Granule Cell Differentiation (GO:0021707)
Genes: CBLN1, GRID2, KNDC1, NRXN1, OPHN1, PROX1

## Regulation of Type 2 Immune Response (GO:0002828)
Genes: CCR2, CD74, IFNL1, IL27RA, NLRP3, NOD2, TNFSF4

## Cerebral Cortex Radial Glia-Guided Migration (GO:0021801)
Genes: ADGRG1, LAMB1, P2RY12, RTN4, ZMIZ1

## Chemokine (C-X-C Motif) Ligand 12 Signaling Pathway (GO:0038146)
Genes: CXCL12, CXCR4, ENTREP1, OXSR1, STK39, TREM2, WBP1L

## Chemorepulsion of Axon (GO:0061643)
Genes: NTN1, RYK, SEMA3B, UNC5C, WNT5A

## Chitin Catabolic Process (GO:0006032)
Genes: CHI3L1, CHI3L2, CHIA, CHIT1, CTBS, OVGP1

## Chitin Metabolic Process (GO:0006030)
Genes: CHI3L1, CHI3L2, CHIA, CHIT1, CTBS, OVGP1

## Chloride Ion Homeostasis (GO:0055064)
Genes: CA12, SLC12A2, SLC12A4, SLC12A5, SLC12A6

## Cholesterol Catabolic Process (GO:0006707)
Genes: AKR1D1, CYP27A1, CYP46A1, CYP7A1, SCARF1, SNX17

## Chondrocyte Development (GO:0002063)
Genes: BMPR1B, BMPR2, EIF2AK3, SOX9, SULF1, SULF2

## Chondroitin Sulfate Proteoglycan Catabolic Process (GO:0030207)
Genes: ARSB, GALNS, GUSB, HYAL1, HYAL4

## Chromosomal 5-Methylcytosine DNA Demethylation Pathway (GO:0141166)
Genes: A1CF, APOBEC1, HNRNPAB, SYNCRIP, TDG

## Chronic Inflammatory Response (GO:0002544)
Genes: CAMP, CXCL13, S100A9, THBS1, TNF, VNN1

## Ciliary Neurotrophic Factor-Mediated Signaling Pathway (GO:0070120)
Genes: CNTF, CNTFR, IL6R, IL6ST, JAK1, JAK2, LIFR, STAT3

## Cilium Disassembly (GO:0061523)
Genes: AURKA, CCDC66, HDAC6, KIF19, MAP4, NEDD9, RRP7A

## Clathrin Coat Disassembly (GO:0072318)
Genes: CLTA, CLTB, CLTC, DNAJC6, GAK, HSPA8, SYNJ1

## Clathrin-coated Vesicle Cargo Loading (GO:0035652)
Genes: AP3B1, AP3B2, AP3D1, AP3M1, AP3M2, AP3S1, AP3S2


Collection: GO Biological Process 2026
